Phenotype: prothoracic leg posterior compartment
Species: Drosophila melanogaster
Database: FlyBase phenotype annotations (phenotypic class, or the anatomical structure affected)
Description: The posterior compartment of the adult prothoracic leg.
Identifier: FBbt:00111612
Parent terms: is a leg posterior compartment; part of prothoracic leg

Genes whose perturbation gives this phenotype (1):
- Ubx (Ultrabithorax): Ubx<1> (somatic clone) PMID:6961417
